Gene list: activin binding (GO:0048185)
Species: Danio rerio
Database: FishEnrichr library GO Molecular Function 2018
Set type: genes annotated to a Gene Ontology molecular function

Genes (12):
- tgfbr1a (transforming growth factor, beta receptor 1 a)
- si:dkey-101k6
- acvr1ba (activin A receptor type 1Ba)
- acvrl1 (activin A receptor like type 1)
- tgfbr1b (transforming growth factor, beta receptor 1 b)
- acvr2aa (activin A receptor type 2Aa)
- acvr2ba (activin A receptor type 2Ba)
- tgfbr2b (transforming growth factor beta receptor 2b)
- LOC100331938
- acvr2ab (activin A receptor type 2Ab)
- acvr1bb (activin A receptor type 1Bb)
- acvr1l (activin A receptor, type 1 like)
